Organism: Caenorhabditis elegans
Source: WormEnrichr library Human Diseases from WormBase 2018
Set type: genes linked to a human disease

Genes (10):
- ifa-1 (Intermediate filament protein A;Intermediate filament protein ifa-1)
- ifa-3 (Intermediate filament protein ifa-3)
- ifa-4 (Intermediate filament protein ifa-4)
- ifb-1 (Intermediate filament protein ifb-1)
- ifb-2 (Intermediate filament protein ifb-2)
- ifc-1 (Intermediate filament protein ifc-1)
- ifc-2 (IF rod domain-containing protein;Intermediate Filament, C;Intermediate filament protein ifc-2)
- ifd-1 (Intermediate filament protein ifd-1)
- ifd-2 (Intermediate filament protein ifd-2)
- mua-6 (Intermediate filament protein ifa-2)

Gene list: Charcot-Marie-Tooth disease type 1F(DOID:0110149)
